Set: RELATIVE HAND SKILL IN READING DISABILITY
Species: Homo sapiens
Database: Enrichr library GWAS Catalog 2025
Set type: genes mapped to variants associated with a trait
Resource: https://www.ebi.ac.uk/gwas

Genes (19):
- ACTB (actin beta)
- SLC1A2 (solute carrier family 1 member 2)
- TEX9 (testis expressed 9)
- ATG7 (autophagy related 7)
- TNRC18 (trinucleotide repeat containing 18)
- SLC39A11 (solute carrier family 39 member 11)
- DAD1 (defender against cell death 1)
- MYH3 (myosin heavy chain 3)
- TMEM220 (transmembrane protein 220)
- MNS1 (meiosis specific nuclear structural 1)
- PCSK6 (proprotein convertase subtilisin/kexin type 6)
- VGLL4 (vestigial like family member 4)
- FBXL18 (F-box and leucine rich repeat protein 18)
- SNRPA1 (small nuclear ribonucleoprotein polypeptide A')
- SELENOS (selenoprotein S)
- SCO1 (synthesis of cytochrome C oxidase 1)
- ADPRM (ADP-ribose/CDP-alcohol diphosphatase, manganese dependent)
- CHSY1 (chondroitin sulfate synthase 1)
- PAMR1 (peptidase domain containing associated with muscle regeneration 1)
